# correlative

Organism: Homo sapiens
Source: Harmonizome dataset GeneRIF Biological Term Annotations
Set type: biological term
Association: gene-biological term associations from literature-supported statements describing functions of genes
Measurement: association by literature curation

Genes (11):
APLNR, BIN1, CHRNA4, CXCR4, EGFR, FGF2, PPARG, PROM1, SERPINH1, TGFB1, UCP2
